NCI-SNU-16
Homo sapiens, Harmonizome dataset COSMIC Cell Line Gene CNV Profiles

Set type: cell line
Association: gene-cell line associations by copy number variation of gene across cell lines
Measurement: copy number variation by microarray

High copy number (33):
WDR11-DT, WDR11, MIR5694, ATE1, PLPP4, IFTAP, RAG2, FGFR2, TRAF6, RAG1, PAMR1, FJX1, TRIM44, MIR3973, MIR1343, APIP, SLC1A2, PDHX, CD44, LRATD2, LOC100507205, LRRC4C, COMMD9, PRR5L, LDLRAD3,
MIR1206, MIR1207, MIR1205, MIR1208, LINC02912, POU5F1B, MIR1204, PVT1

Low copy number (21):
FOCAD, HACD4, IFNB1, IFNW1, IFNA21, IFNA4, IFNA17, IFNA16, IFNA10, IFNA7, IFNA14, IFNA22P, IFNA5, KLHL9, ELAVL2, IFNA6, IFNA13, IFNA2, IFNA8, IFNA1, IFNE
